Transcription factor: ZSCAN31 (zinc finger and SCAN domain containing 31)
Species: Homo sapiens
Database: ChEA3 tissue library, muscle
Content: genes co-expressed with the factor in samples of this tissue

Co-expressed genes (300):
HELQ, TTC33, ZNF790, GIN1, PDIK1L, ZNF181, TRIM13, ZNF680, ZNF540, CRBN, VEZT, PEX2, ZNF491, PTPN4, PCMTD1, ADRB2, CNOT4, PPP2R3A, OMA1, NUDT12, ZNF566, NR1D2, AOPEP, ANKAR, ATP8A1,
ZFP3, SIM1, FSD1L, MIA2, RNF13, KLHDC1, EXOC6, ZNF132, FAM13C, TCP11L2, FBXO3, KLHL24, KCNJ2, DPP8, METTL25, MFSD11, ETFBKMT, ZXDA, FYTTD1, TMEM38B, USF3, RMND5A, MYL12A, ZBTB44, GPBP1L1,
ZNF658, FGGY, HERC1, DBT, CFL2, B3GALNT2, BKGD, ESR1, PPP1R3A, CCSER2, CA3, NPHP1, UBXN2A, ZNF25, SPPL2A, NUDT13, CDKAL1, SNX13, FAABTP, METTL15, ZNF17, IGIP, NEU3, FSD2, PLCL2,
HS3ST5, ZNF253, KLHL31, MRPS28, PRKAA2, SGCG, NR3C2, PTCD2, ENAM, SOS2, PYGO1, TCAIM, LMOD2, CLASP2, TPM3, FBXW7, KANSL1L, VPS8, ZNF248, KBTBD2, JAK2, USP15, RASSF9, ANO5, FAM185A,
SYCP3, N4BP2L2, SLCO5A1, CDC5L, ABCB4, TXNL1, FBXO40, ZNF235, IBTK, TOGARAM1, PRKG1, ZNF420, BRD10, CCDC39, PPM1A, ZNF586, SLC8A3, DBP, TDRD3, RNF144B, TXLNB, KPNA4, RNF115, NEK10, SPX,
ZNF33A, NAA50, KIAA0232, SLU7, ZNF41, SP4, ITGB6, ZNF197, PATJ, LRRC28, USO1, KIF1B, SLMAP, ATG14, PPARA, ZNF671, DNAJC24, CEP85L, SEPSECS, AC013461.1, ZNF106, HFM1, NAA30, SYNJ2BP, RP11-259P15.4,
ZFX, MEF2C, TPD52L1, CUL5, CEP83, USP13, CAVIN4, HELZ, VPS13A, MBNL2, PCM1, ZYG11B, KAT2B, REV1, HIPK3, TNKS2, SAR1B, AGTPBP1, APPL1, EPM2A, AMY2B, KIAA0408, SIX4, PPP1R1C, MLH1,
C14orf39, ZCCHC4, ZNF565, ZNF252P, DENND1B, TMCC1, ZNF438, ERBIN, XK, LRRC39, THAP6, HECTD1, AP4S1, TMEM131L, RP11-766F14.2, HCFC2, TRAF6, MRPS30, PAIP2B, ACOX1, UBR2, GUF1, ZNF879, ASB14, CCDC91,
TRIM45, QRSL1, THAP9, CBR4, KRR1, SAMD13, COX15, MAPDA, FILIP1L, MTPAP, USP47, WDR7, UBE3A, TBX15, BICRAL, FAM76A, ENDOD1, MBNL1, LRRC37A3, ASB11, LIMCH1, SGCD, SCRN3, MPP7, TMLHE,
DPH6, ZNF44, ASB18, VWA8, PCBD2, GREB1L, PDP1, ELF2, NPY6RP, ARHGEF33, PDE4DIP, KLHL41, SYNC, ZNF638, XPO4, NDUFS1, ZDHHC2, RP11-345K20.2, MYPN, PTGR3, SNHG33, RBM14-RBM4, CHURC1, USP38, MFSD8,
AGBL1, MRPL19, ZNF780B, SPRYD4, HOMER2, LDAF1, PHOSPHO1, E2F8, DCUN1D1, NEDD1, PIAS2, RBL1, LRP1B, UTP11, OXNAD1, RPS6KA3, STAU2, UBR3, TAPT1, RCHY1, PKIA, DNAH3, CADM2, EXOC4, GTF2IRD2B,
BOLL, ZNF776, CCDC43, ROCK2, CACNA2D1, USP24, NT5C3A, ZC3H6, MTMR10, CLPX, CPEB3, PLCL1, RP11-18B3.3, CIPC, LGALSL, CAPZA2, NXPE3, LYPLAL1, PRKCQ, AC096949.1, CAB39, AKAP9, MLH3, PHTF2, SPOP
